# decreased circulating estradiol level

Organism: Rattus norvegicus
Source: Rat Genome Database, Mammalian Phenotype annotations

less than the normal blood concentration of this most potent naturally occurring estrogen in mammals

Genes whose perturbation gives this phenotype (2):
- Crh (corticotropin releasing hormone): PMID:12450317
- Esr2 (estrogen receptor 2): PMID:28520870

Identifier: MP:0005181
Synonyms: decreased circulating oestradiol level; reduced circulating estradiol level; reduced circulating oestradiol level
Parent terms: is a decreased circulating estrogen level; is a abnormal circulating estradiol level
